SRP72 (Homo sapiens): relations recorded in MSigDB transcription factor motif sets

SRP72 has its expression controlled by MAX; MYC; MYCN; SPI1.